# negative regulation of cell motility

Organism: Sus scrofa
Source: Gene Ontology annotations
Aspect: biological process
Evidence codes: IBA biological aspect of ancestor; IEA electronic annotation; ISS sequence or structural similarity

Any process that stops, prevents, or reduces the frequency, rate or extent of cell motility.

Genes annotated directly (2):
- CCDC125 (coiled-coil domain containing 125): involved in, IBA; IEA
- TACSTD2 (tumor associated calcium signal transducer 2): involved in, ISS

Genes annotated directly: involved in, IEA (4):
AP1AR CRK GATA3 WAS

Further genes annotated to more specific terms (149):
- BMP10 (bone morphogenetic protein 10)
- MITF (melanocyte inducing transcription factor)
- CCL2 (chemokine (C-C motif) ligand 2)
- STK24 (serine/threonine kinase 24)
- ATP2B4 (ATPase plasma membrane Ca2+ transporting 4)
- PTPN23 (protein tyrosine phosphatase non-receptor type 23)
- TP53INP1 (tumor protein p53 inducible nuclear protein 1)
- GJA1 (gap junction protein alpha 1)
- SRGAP3 (SLIT-ROBO Rho GTPase activating protein 3)
- PTPRU (protein tyrosine phosphatase receptor type U)
- TNFAIP6 (TNF alpha induced protein 6)
- NBL1 (NBL1, DAN family BMP antagonist)
- CLIC4 (chloride intracellular channel 4)
- LRCH1 (leucine rich repeats and calponin homology domain containing 1)
- PADI2 (peptidyl arginine deiminase 2)
- MIIP (migration and invasion inhibitory protein)
- SERPINB1 (serpin family B member 1)
- TBXA2R (thromboxane A2 receptor)
- LDLRAD4 (low density lipoprotein receptor class A domain containing 4)
- SERPINE1 (serpin family E member 1)
- DUSP22 (dual specificity phosphatase 22)
- RAP2C (RAP2C, member of RAS oncogene family)
- GCSAM (germinal center associated signaling and motility)
- PTPRJ (protein tyrosine phosphatase receptor type J)
- EVL (Enah/Vasp-like)
- APOE (apolipoprotein E)
- APOH (apolipoprotein H)
- DLL4 (delta like canonical Notch ligand 4)
- ARHGAP4 (Rho GTPase activating protein 4)
- ADARB1 (adenosine deaminase RNA specific B1)
- SRGAP2 (SLIT-ROBO Rho GTPase activating protein 2)
- CDH1 (cadherin 1)
- ADAM15 (ADAM metallopeptidase domain 15)
- PTPRM (protein tyrosine phosphatase receptor type M)
- CHRD (chordin)
- PODN (podocan)
- DUSP1 (dual specificity phosphatase 1)
- DNAJA4 (DnaJ heat shock protein family (Hsp40) member A4)
- CXCL12 (C-X-C motif chemokine ligand 12)
- EMILIN1 (elastin microfibril interfacer 1)
- APOD (apolipoprotein D)
- HYAL2 (hyaluronidase 2)
- PTPRT (protein tyrosine phosphatase receptor type T)
- RAP2B (RAP2B, member of RAS oncogene family)
- DUSP3 (dual specificity phosphatase 3)
- ACVR1C (activin A receptor type 1C)
- HOXA7 (homeobox A7)
- EMILIN2 (elastin microfibril interfacer 2)
- FUZ (fuzzy planar cell polarity protein)
- CCL28 (C-C motif chemokine ligand 28)
- ARPIN (actin related protein 2/3 complex inhibitor)
- PTPRG (protein tyrosine phosphatase receptor type G)
- CD74 (CD74 molecule)
- ADIPOR1 (adiponectin receptor 1)
- MACIR (macrophage immunometabolism regulator)
- SCAI (suppressor of cancer cell invasion)
- GTPBP4 (GTP binding protein 4)
- EPHA4 (EPH receptor A4)
- MYOCD (myocardin)
- RGCC (regulator of cell cycle)
- DACH1 (dachshund family transcription factor 1)
- C5 (complement C5)
- RECK (reversion inducing cysteine rich protein with kazal motifs)
- NGFR (nerve growth factor receptor)
- NOTCH1 (notch receptor 1)
- RNF20 (ring finger protein 20)
- SULF1 (sulfatase 1)
- DPP4 (dipeptidyl peptidase 4)
- GDF2 (growth differentiation factor 2)
- ADGRB1 (adhesion G protein-coupled receptor B1)
- NEXMIF (neurite extension and migration factor)
- MCC (MCC regulator of WNT signaling pathway)
- DSG3 (desmoglein 3)
- KLRK1 (killer cell lectin like receptor K1)
- TIMP1 (TIMP metallopeptidase inhibitor 1)
- CDH11 (cadherin 11)
- ANGPT4 (angiopoietin 4)
- KANK1 (KN motif and ankyrin repeat domains 1)
- MAPK15 (mitogen-activated protein kinase 15)
- DLG5 (discs large MAGUK scaffold protein 5)
- TRIB1 (tribbles pseudokinase 1)
- PIP5KL1 (phosphatidylinositol-4-phosphate 5-kinase like 1)
- ROBO1 (roundabout guidance receptor 1)
- TNF (tumor necrosis factor)
- CCN3 (cellular communication network factor 3)
- EPPK1 (epiplakin 1)
- PHLDB2 (pleckstrin homology like domain family B member 2)
- ADIPOQ (adiponectin, C1Q and collagen domain containing)
- SFRP1 (secreted frizzled related protein 1)
- MIA3 (MIA SH3 domain ER export factor 3)
- ATP1B2 (ATPase Na+/K+ transporting subunit beta 2)
- THBS1 (thrombospondin 1)
- JUP (junction plakoglobin)
- FOXO3 (forkhead box O3)
- PATZ1 (POZ/BTB and AT hook containing zinc finger 1)
- GPER1 (G protein-coupled estrogen receptor 1)
- TGFB1 (transforming growth factor beta 1)
- FIGNL2
- ARHGDIB (Rho GDP dissociation inhibitor beta)
- SRGAP1 (SLIT-ROBO Rho GTPase activating protein 1)
- JAG1 (jagged canonical Notch ligand 1)
- RAP2A (RAP2A, member of RAS oncogene family)
- ITGB1BP1 (integrin subunit beta 1 binding protein 1)
- TBX5 (T-box transcription factor 5)
- BCR (BCR activator of RhoGEF and GTPase)
- STAP1 (signal transducing adaptor family member 1)
- CALR (calreticulin)
- HDAC5 (histone deacetylase 5)
- LIMA1 (LIM domain and actin binding 1)
- A0A287AZ32
- TGFBR3 (transforming growth factor beta receptor 3)
- ZMYND8 (zinc finger MYND-type containing 8)
- IL27RA (interleukin 27 receptor subunit alpha)
- EPPIN
- PTGER4 (prostaglandin E receptor 4)
- SLIT2 (slit guidance ligand 2)
- SFRP2 (secreted frizzled related protein 2)
- CCL25 (C-C motif chemokine ligand 25)
- MEOX2 (mesenchyme homeobox 2)
- CARD10 (caspase recruitment domain family member 10)
- C5AR2 (complement C5a receptor 2)
- PLXNB3 (plexin B3)
- ENG (endoglin)
- CD69 (CD69 molecule)
- PDCD10 (programmed cell death 10)
- VASH1 (vasohibin 1)
- DAB2IP (DAB2 interacting protein)
- HRG (histidine rich glycoprotein)
- MIF (macrophage migration inhibitory factor)
- ARID2 (AT-rich interaction domain 2)
- IL4 (interleukin 4)
- GADD45A (growth arrest and DNA damage inducible alpha)
- MECP2 (methyl-CpG binding protein 2)
- CYP1B1 (cytochrome P450 family 1 subfamily B member 1)
- STK26 (serine/threonine kinase 26)
- A0A8W4FN28
- SPRED1 (sprouty related EVH1 domain containing 1)
- DLC1 (DLC1 Rho GTPase activating protein)
- PTPRR (protein tyrosine phosphatase receptor type R)
- DPEP1 (dipeptidase 1)
- DUSP10 (dual specificity phosphatase 10)
- DNAI3 (dynein axonemal intermediate chain 3)
- ANGPT2 (angiopoietin 2)
- IGFBP3 (insulin like growth factor binding protein 3)
- LOC100623116 (SIN3-HDAC complex-associated factor)
- NODAL (nodal growth differentiation factor)
- EPHA1 (EPH receptor A1)
- ADTRP (androgen dependent TFPI regulating protein)
- NKX2-1 (NK2 homeobox 1)

Identifier: GO:2000146
Synonyms: negative regulation of cell locomotion; negative regulation of movement of a cell
Parent terms: is a negative regulation of locomotion; is a negative regulation of cellular process; is a regulation of cell motility
Regulates: negatively regulates cell motility
Child terms with annotated genes: negative regulation of cell migration (148); negative regulation of cilium-dependent cell motility (2)
